PMC10029215-12864 2023 9215 MOESM4 ESM.xlsx-GOEA DOWN-Unnamed 10
Homo sapiens, Enrichr library Rummagene signatures

Study: PMC10029215
Set type: gene sets mined from supplementary tables of open-access papers
Resource: https://rummagene.com/

Labelled down (44):
- CADPS (calcium dependent secretion activator)
- CCP110 (centriolar coiled-coil protein 110)
- CD302 (CD302 molecule)
- CDC42EP5 (CDC42 effector protein 5)
- CDO1 (cysteine dioxygenase type 1)
- CTSC (cathepsin C)
- DES (desmin)
- DNAJB11 (DnaJ heat shock protein family (Hsp40) member B11)
- EID3 (EP300 interacting inhibitor of differentiation 3)
- F2RL2 (coagulation factor II thrombin receptor like 2)
- GDAP1 (ganglioside induced differentiation associated protein 1)
- GRB10 (growth factor receptor bound protein 10)
- HSP90B1 (heat shock protein 90 beta family member 1)
- HSP90B2P (heat shock protein 90 beta family member 2, pseudogene)
- IBTK (inhibitor of Bruton tyrosine kinase)
- IL6ST (interleukin 6 cytokine family signal transducer)
- ITGA2 (integrin subunit alpha 2)
- KIF21A (kinesin family member 21A)
- LEF1 (lymphoid enhancer binding factor 1)
- LIFR (LIF receptor subunit alpha)
- LRP2 (LDL receptor related protein 2)
- LY75 (lymphocyte antigen 75)
- LY75-CD302 (LY75-CD302 readthrough)
- MARK1 (microtubule affinity regulating kinase 1)
- MYH11 (myosin heavy chain 11)
- MYO18B (myosin XVIIIB)
- NYAP2 (neuronal tyrosine-phosphorylated phosphoinositide-3-kinase adaptor 2)
- PDE3A (phosphodiesterase 3A)
- PEMT (phosphatidylethanolamine N-methyltransferase)
- PM20D2 (peptidase M20 domain containing 2)
- PODN (podocan)
- ROR2 (ROR family WNT receptor 2)
- S100A11 (S100 calcium binding protein A11)
- SELENBP1 (selenium binding protein 1)
- SESTD1 (SEC14 and spectrin domain containing 1)
- SMARCA1 (SNF2 related chromatin remodeling ATPase 1)
- SMOC2 (SPARC related modular calcium binding 2)
- STK3 (serine/threonine kinase 3)
- SYNPO2 (synaptopodin 2)
- TCEAL1 (transcription elongation factor A like 1)
- TENM3 (teneurin transmembrane protein 3)
- TGM2 (transglutaminase 2)
- TTPA (alpha tocopherol transfer protein)
- ZFYVE16 (zinc finger FYVE-type containing 16)
